Organism: Schizosaccharomyces pombe
Source: Gene Ontology annotations
Aspect: molecular function
Evidence codes: ISO sequence orthology

Genes annotated directly (1):
- SPOM_SPAC6F6.13C (uncharacterized protein): enables, ISO

GO term: AP-1 adaptor complex binding
Binding to an AP-1 adaptor complex. The AP-1 adaptor complex is a heterotetrameric AP-type membrane coat adaptor complex that consists of beta1, gamma, mu1 and sigma1 subunits and links clathrin to the membrane surface of a vesicle. In at least humans, the AP-1 complex can be heterogeneric due to the existence of multiple subunit isoforms encoded by different genes (gamma1 and gamma2, mu1A and mu1B, and sigma1A, sigma1B and sigma1C).
Identifier: GO:0035650
Parent terms: is a protein-containing complex binding
